microRNA set: GO0050953 sensory perception of light stimulus
Species: Mus musculus
Database: miEAA, miRWalk GO mature

microRNAs (2):
mmu-miR-223-3p mmu-miR-708-5p
